Scheie syndrome
Xenopus laevis, Alliance of Genome Resources disease annotations

A mucopolysaccharidosis characterized by corneal clouding, facial dysmorphism and normal lifespan.

Identifier: DOID:0060222
Synonyms: MPS1-S; MPS5; MPS V; mucopolysaccharidosis 5; mucopolysaccharidosis I S; mucopolysaccharidosis Is
Parent terms: is a mucopolysaccharidosis I; is a syndrome
Evidence codes: IEA electronic annotation

Associated genes (1):
- idua.L (alpha-L-iduronidase L homeolog): implicated via orthology, IEA based on IDUA (Hsa)
